# GOMF_PHOSPHATIDYLINOSITOL_4_5_BISPHOSPHATE_PHOSPHOLIPASE_C_ACTIVITY

Organism: Mus musculus
Source: MSigDB 2026.2.Mm, GO molecular function

phosphatidylinositol-4,5-bisphosphate phospholipase C activity

Members (19):
Ccl5 Gdpd5 Plcb4 Ccr1l1 Plch2 Plcb2 Plce1 Plcb1 Plcl2 Plcb3 Plcd3 Plcd4 Plcg1 Plcg2 Plcz1 Ccr1 Plch1 Plcl1 Plcd1

Exact source: GO:0004435
